Organism: Macaca mulatta
Source: Gene Ontology annotations
Aspect: biological process
Evidence codes: IEA electronic annotation

Genes annotated directly (2):
- FOLR1 (folate receptor alpha): involved in, IEA
- FOLR2 (folate receptor beta): involved in, IEA

GO term: cellular response to folic acid
Any process that results in a change in state or activity of a cell (in terms of movement, secretion, enzyme production, gene expression, etc.) as a result of a folic acid stimulus.
Identifier: GO:0071231
Synonyms: response to folate; response to vitamin B9
Parent terms: is a response to folic acid; is a cellular response to vitamin; is a cellular response to nitrogen compound; is a cellular response to oxygen-containing compound
